# ISX-1

Organism: Homo sapiens
Source: Probes & Drugs

Targets (7):
- NPC1 (NPC intracellular cholesterol transporter 1): biochemical pActivity 5.5
- RAB9A (RAB9A, member RAS oncogene family): biochemical pActivity 5.5
- LMNA (lamin A/C): biochemical pActivity 4.45
- RELA (RELA proto-oncogene, NF-kB subunit): biochemical pActivity 4.62
- NFKB2 (nuclear factor kappa B subunit 2): biochemical pActivity 4.62
- NFKB1 (nuclear factor kappa B subunit 1): biochemical pActivity 4.62
- KDM4E (lysine demethylase 4E): biochemical pActivity 5.05
